Organism: Homo sapiens
Source: miEAA, NPInter precursor

microRNAs (2):
- hsa-mir-32
- hsa-mir-6807

microRNA set: NONHSAG016666
